# MP_ABNORMAL_EXTRAEMBRYONIC_TISSUE_PHYSIOLOGY

Organism: Mus musculus
Source: MSigDB 2026.2.Mm, Mammalian Phenotype Ontology

any functional anomaly of the membranes involved with embryonic protection and nutrition

Members (346):
Foxd3, Ptk2, Crb2, Ssr3, Dnajb6, Ccdc8, Hus1, Slc13a4, Ncoa1, Smarca5, Eng, Kat7, Heph, Furin, Hnf1b, Wasl, Akt1, Slc25a20, Ccn1, Foxf1, Rad9a, Zfp36l2, Cdx4, Vhl, Runx1,
Supt20, G6pdx, Rtl1, Wdr83, Tbx4, Pten, Gfi1b, Plcg1, Adar, Wbp1l, Map3k7, F3, Trim28, Dicer1, Myc, Npm1, Dad1, Nodal, Tnrc6a, Sumo2, Pold3, Brd1, Tada3, Ubr4, Smad1,
Cbfb, Wnt3, Pkd1, Zfp568, Usb1, Wnk1, Krit1, Tmem100, Ubr5, Stip1, Colgalt1, Mir127, Pigq, Krt8, Grb2, Paxip1, Src, Tbp, Rpgrip1l, Slc38a4, Klf6, Atp7a, Cep20, Reck, Itgb1,
Sox7, Socs3, Adgrg6, Tbx20, Aph1a, Ctdnep1, Hif1a, Bmp10, Zfpm1, Tenm4, Cbs, Cdx2, Bmp2, Pdgfrb, Myb, Gjb5, Ppox, Tcf23, Fbxl5, Chd4, Ern1, Syna, Smad5, Jak2, Lmo2,
Pofut2, Nr6a1, Prickle1, Kctd10, Glmn, Psph, Slk, Traf2, Wnt2, Ankmy2, Dph3, Acvrl1, Jag1, Hgs, T, Myl7, Rbm14, Bmp4, Rb1, Fn1, Igf2, Fkbp4, Nckap1, Pdpk1, Casp8,
Esx1, Etv2, Ddrgk1, Zfp24, Chm, Pdgfra, Spint1, Ptprj, Ehbp1, Usp9x, Urm1, Zfp36l1, Thbd, Chmp5, Stox1, Dll4, Slc2a3, Ss18, Ascl2, Prlr, Ephb4, Greb1, Pth1r, Fbxw11, Mib1,
F2r, Nkx2-5, Csde1, Traf7, Itgb8, Mapk7, Hira, Cdh1, Lipt2, Bltp2, Dennd1a, Ccdc160, Smad2, Slc34a2, Lfng, Ttn, Itga2b, Arc, Mmachc, Hnrnpu, Ipmk, Hand1, Birc6, Dap3, Prl8a2,
Itga4, Ccm2, Rbpj, Dlgap5, Tsc2, Smarcb1, Sox17, Syde1, Erg, Vps26a, Ncoa6, Has2, Med24, Ddx11, Plac1, Tmod3, Ube2l3, Tgfb1, Chp1, Pgr, Il11ra1, Lamtor1, Dlx3, Erf, Gm42742,
Fgg, Ptprb, Hdac8, Slc30a9, Met, Ebp, Rpl38, Sec23a, Tal1, Wasf2, Fryl, Htt, Cops5, Alg8, Mapk14, Gcn1, Med1, Raf1, Zfat, Mecr, Fen1, Wnt6, Itga5, Stt3b, Kdr,
Nipbl, Ubc, Slc8a1, Ccnf, Zfp830, Nek9, Cubn, Flt4, Ptgs2, Snx13, Tln1, Arap3, Fgf4, Esrrb, Cdx1, Gtf2i, Pnpla6, Pcgf6, Tpt1, Kat8, Ldb1, Cul7, Ovol2, Rnh1, Spty2d1,
Plk2, Arnt, Trip12, Ppard, Ipo9, Zmiz1, Vps4b, Pparg, Tek, Stk11, Fzd5, Epb41l5, Plpp3, Utf1, Dbn1, Il15, Lefty2, Gmeb2, Tgfbr2, Arpc1a, Tgds, Elp1, Nsdhl, Abi1, Tgfbr1,
Csf2, Hsp90b1, Baiap2, Rprd2, Fbxw7, Hmx3, Pgm1, Slc52a3, Myl1, Atp11a, Rtel1, Usp17lc, Cox7c, Pelo, Tfrc, Gata1, Mtap, Bmp8b, Mpi, Setd2, Arl8b, Fgfr2, Gtf2ird1, Chordc1, Xbp1,
Apela, Klf5, Pik3ca, Cdc73, Kdm3b, Map3k3, Piezo1, Prl4a1, Ugdh, Gata2, Tjp1, Mecp2, Dnmt3l, Alg3, Ash1l, Abcb10, Foxo1, Abca1, Ctbp2, Ptpn11, Got2, Akap17b, Ints10, Vcam1, Adm,
Alas2, Kifbp, Rps6ka6, Prdm1, Tmed2, Mapk1, Gt(ROSA)26Sor, Exoc3l4, Slc43a2, Gjb2, Daxx, Efnb2, Enpp2, Rapgef2, Rasip1, Cfap53, Pak4, Wnt7b, Poglut1, Kctd5, Cert1

Exact source: MP:0004264
